Organism: Mus musculus
Source: Gene Ontology annotations
Aspect: molecular function
Evidence codes: IBA biological aspect of ancestor; IDA direct assay; IEA electronic annotation; IMP mutant phenotype; ISO sequence orthology; ISS sequence or structural similarity

Genes annotated directly (9):
- Stom (stomatin): enables, IDA PMID:22850675; IBA
- Stoml1 (stomatin-like 1): enables, IDA (has input Asic3) PMID:24247984; IDA (has input Asic1) PMID:24247984; IDA (occurs in sensory neuron of dorsal root ganglion) PMID:24247984; IBA
- Lynx1 (Ly6/neurotoxin 1): enables, IDA PMID:11906696
- Lamp1 (lysosomal-associated membrane protein 1): enables, ISS; IEA; ISO
- Lamp2 (lysosomal-associated membrane protein 2): enables, ISS; IEA; ISO
- Rack1 (receptor for activated C kinase 1): enables, IDA PMID:18258429
- Stoml3 (stomatin (Epb7.2)-like 3): enables, IBA
- Tmc7 (transmembrane channel-like gene family 7): enables, IMP PMID:38568807
- Wnk4 (WNK lysine deficient protein kinase 4): enables, IDA PMID:14608358

Further genes annotated to more specific terms (43):
Phpt1 Kcne4 Gstm7 Prkaca Mcub Commd1 Wnk1 Calm2 Wwp2 Oxsr1 Vti1b Prkacb Pcsk9 Nedd4 Kcna5 Cftr Fkbp1b Pacsin3 Tnni3 Wnk3 Scn3b Rrad Nedd4l Stx7 Calm3
Calm1 Ywhae Scn1b Stx1a Stk39 Ddi2 Itpr1 Micu1 Ensa Cav3 Camk2d Stx8 Kcnk2 Ano9 Wnk2 Slc30a1 Cav1 Vamp8

GO term: ion channel inhibitor activity
Binds to and stops, prevents, or reduces the activity of an ion channel.
Identifier: GO:0008200
Parent terms: is a channel inhibitor activity; is a ion channel regulator activity
Child terms with annotated genes: calcium channel inhibitor activity (15); chloride channel inhibitor activity (7); potassium channel inhibitor activity (17); sodium channel inhibitor activity (8)
